CARFILZOMIB
Homo sapiens, DGIdb

Targets (59):
- ADRM1 (ADRM1 26S proteasome ubiquitin receptor): inhibitor; ChEMBL, DTC
- AR (androgen receptor): DTC
- KDR (kinase insert domain receptor): PharmGKB
- NFE2L2 (NFE2 like bZIP transcription factor 2): DTC
- PIPSL (PIP5K1A and PSMD4 like (pseudogene)): other/unknown; MyCancerGenome
- PRB2 (proline rich protein BstNI subfamily 2): TTD
- PSMA1 (proteasome 20S subunit alpha 1): inhibitor, other/unknown; ChEMBL, DTC, MyCancerGenome
- PSMA2 (proteasome 20S subunit alpha 2): inhibitor, other/unknown; ChEMBL, DTC, MyCancerGenome
- PSMA3 (proteasome 20S subunit alpha 3): inhibitor, other/unknown; ChEMBL, DTC, MyCancerGenome
- PSMA4 (proteasome 20S subunit alpha 4): inhibitor, other/unknown; ChEMBL, DTC, MyCancerGenome
- PSMA5 (proteasome 20S subunit alpha 5): inhibitor, other/unknown; ChEMBL, DTC, MyCancerGenome
- PSMA6 (proteasome 20S subunit alpha 6): inhibitor, other/unknown; ChEMBL, DTC, MyCancerGenome
- PSMA7 (proteasome 20S subunit alpha 7): inhibitor, other/unknown; ChEMBL, DTC, MyCancerGenome
- PSMA8 (proteasome 20S subunit alpha 8): inhibitor, other/unknown; ChEMBL, DTC, MyCancerGenome
- PSMB1 (proteasome 20S subunit beta 1): inhibitor, other/unknown; ChEMBL, DTC, MyCancerGenome, TdgClinicalTrial
- PSMB10 (proteasome 20S subunit beta 10): inhibitor, other/unknown; ChEMBL, DTC, MyCancerGenome
- PSMB11 (proteasome subunit beta 11): inhibitor; ChEMBL, DTC
- PSMB2 (proteasome 20S subunit beta 2): inhibitor, other/unknown; ChEMBL, DTC, MyCancerGenome, TdgClinicalTrial
- PSMB3 (proteasome 20S subunit beta 3): inhibitor, other/unknown; ChEMBL, DTC, MyCancerGenome
- PSMB4 (proteasome 20S subunit beta 4): inhibitor, other/unknown; ChEMBL, DTC, MyCancerGenome
- PSMB5 (proteasome 20S subunit beta 5): inhibitor, other/unknown; ChEMBL, DTC, GuideToPharmacology, MyCancerGenome, TdgClinicalTrial
- PSMB6 (proteasome 20S subunit beta 6): inhibitor, other/unknown; ChEMBL, DTC, MyCancerGenome
- PSMB7 (proteasome 20S subunit beta 7): inhibitor, other/unknown; ChEMBL, DTC, MyCancerGenome
- PSMB8 (proteasome 20S subunit beta 8): inhibitor, other/unknown; ChEMBL, DTC, MyCancerGenome
- PSMB9 (proteasome 20S subunit beta 9): inhibitor, other/unknown; ChEMBL, DTC, MyCancerGenome
- PSMC1 (proteasome 26S subunit, ATPase 1): inhibitor, other/unknown; ChEMBL, DTC, MyCancerGenome
- PSMC1P1 (proteasome 26S subunit, ATPase 1 pseudogene 1): other/unknown; MyCancerGenome
- PSMC2 (proteasome 26S subunit, ATPase 2): inhibitor, other/unknown; ChEMBL, DTC, MyCancerGenome, TALC
- PSMC3 (proteasome 26S subunit, ATPase 3): inhibitor, other/unknown; ChEMBL, DTC, MyCancerGenome
- PSMC3IP (PSMC3 interacting protein): other/unknown; MyCancerGenome
- PSMC4 (proteasome 26S subunit, ATPase 4): inhibitor, other/unknown; ChEMBL, DTC, MyCancerGenome
- PSMC5 (proteasome 26S subunit, ATPase 5): inhibitor, other/unknown; ChEMBL, DTC, MyCancerGenome
- PSMC6 (proteasome 26S subunit, ATPase 6): inhibitor, other/unknown; ChEMBL, DTC, MyCancerGenome
- PSMD1 (proteasome 26S subunit, non-ATPase 1): inhibitor, other/unknown; ChEMBL, DTC, MyCancerGenome
- PSMD10 (proteasome 26S subunit, non-ATPase 10): other/unknown; MyCancerGenome
- PSMD10P1 (proteasome 26S subunit, non-ATPase, 10 pseudogene 1): other/unknown; MyCancerGenome
- PSMD10P2 (proteasome 26S subunit, non-ATPase, 10 pseudogene 2): other/unknown; MyCancerGenome
- PSMD10P3 (proteasome 26S subunit, non-ATPase, 10 pseudogene 3): other/unknown; MyCancerGenome
- PSMD11 (proteasome 26S subunit, non-ATPase 11): inhibitor, other/unknown; ChEMBL, DTC, MyCancerGenome
- PSMD12 (proteasome 26S subunit, non-ATPase 12): inhibitor, other/unknown; ChEMBL, DTC, MyCancerGenome
- PSMD13 (proteasome 26S subunit, non-ATPase 13): inhibitor, other/unknown; ChEMBL, DTC, MyCancerGenome
- PSMD14 (proteasome 26S subunit, non-ATPase 14): inhibitor, other/unknown; ChEMBL, DTC, MyCancerGenome
- PSMD2 (proteasome 26S subunit ubiquitin receptor, non-ATPase 2): inhibitor, other/unknown; ChEMBL, DTC, MyCancerGenome
- PSMD3 (proteasome 26S subunit, non-ATPase 3): inhibitor, other/unknown; ChEMBL, DTC, MyCancerGenome
- PSMD4 (proteasome 26S subunit ubiquitin receptor, non-ATPase 4): inhibitor, other/unknown; CIViC, ChEMBL, DTC, MyCancerGenome
- PSMD4P1 (proteasome 26S subunit, non-ATPase 4 pseudogene 1): other/unknown; MyCancerGenome
- PSMD5 (proteasome 26S subunit, non-ATPase 5): other/unknown; MyCancerGenome
- PSMD6 (proteasome 26S subunit, non-ATPase 6): inhibitor, other/unknown; ChEMBL, DTC, MyCancerGenome
- PSMD7 (proteasome 26S subunit, non-ATPase 7): inhibitor, other/unknown; ChEMBL, DTC, MyCancerGenome
- PSMD8 (proteasome 26S subunit, non-ATPase 8): inhibitor, other/unknown; ChEMBL, DTC, MyCancerGenome
- PSMD9 (proteasome 26S subunit, non-ATPase 9): other/unknown; MyCancerGenome
- PSME1 (proteasome activator subunit 1): other/unknown; MyCancerGenome
- PSME2 (proteasome activator subunit 2): other/unknown; MyCancerGenome
- PSME2P2 (proteasome activator subunit 2 pseudogene 2): other/unknown; MyCancerGenome
- PSME3 (proteasome activator subunit 3): other/unknown; MyCancerGenome
- PSME4 (proteasome activator subunit 4): other/unknown; MyCancerGenome
- PSMF1 (proteasome inhibitor subunit 1): other/unknown; MyCancerGenome
- SEM1 (SEM1 26S proteasome subunit): inhibitor; ChEMBL, DTC
- VEGFA (vascular endothelial growth factor A): PharmGKB
